microRNA: rno-miR-434-5p
Species: Rattus norvegicus
Database: miRDB v6.0
Method: targets predicted by MirTarget, scored from 50 to 100; a score above 80 is most likely real

Predicted targets, score 80 to 90 (1):
- Ccnc (cyclin C)
